# GOCC_LUMENAL_SIDE_OF_MEMBRANE

Organism: Mus musculus
Source: MSigDB 2026.2.Mm, GO cellular component

lumenal side of membrane

Members (42):
2410137M14Rik Ambp Aqp2 Bdh1 Canx Coa8 Dmd Dnajc19 H13 H2-D1 H2-K1 H2-M1 H2-M10.1 H2-M10.2 H2-M10.3 H2-M10.4 H2-M10.5 H2-M10.6 H2-M11 H2-M2 H2-M3 H2-M5 H2-M9 H2-Q1 H2-Q10
H2-Q2 H2-Q4 H2-Q6 H2-Q7 H2-T22 H2-T23 H2-T24 H2-T3 Kcnq1 Ndufaf5 Noa1 Nucb1 Pkd2 Sppl2a Sppl2b Sppl2c Sppl3

Exact source: GO:0098576
